Organism: Homo sapiens
Source: Probes & Drugs

Targets (32):
- MAP2K2 (mitogen-activated protein kinase kinase 2): inhibitor; biochemical pActivity 4.3
- TP53 (tumor protein p53): biochemical pActivity 5.2
- LEF: biochemical pActivity 4.9
- PMP22 (peripheral myelin protein 22): biochemical pActivity 5.77
- PHKA2 (phosphorylase kinase regulatory subunit alpha 2): biochemical pActivity 4.9
- CYP2D6 (cytochrome P450 family 2 subfamily D member 6 (gene/pseudogene)): biochemical pActivity 5.1
- CYP3A4 (cytochrome P450 family 3 subfamily A member 4): biochemical pActivity 5.1
- RORC (RAR related orphan receptor C): biochemical pActivity 4.5
- CYP2C9 (cytochrome P450 family 2 subfamily C member 9): biochemical pActivity 4.5
- CYP1A2 (cytochrome P450 family 1 subfamily A member 2): biochemical pActivity 6.7
- RAF1 (Raf-1 proto-oncogene, serine/threonine kinase): biochemical pActivity 5.55
- HPGD (15-hydroxyprostaglandin dehydrogenase): biochemical pActivity 5.05
- RAB9A (RAB9A, member RAS oncogene family): biochemical pActivity 5.69
- MAPT (microtubule associated protein tau): biochemical pActivity 4.7
- KMT2A (lysine methyltransferase 2A): biochemical pActivity 4.4
- CYP2C19 (cytochrome P450 family 2 subfamily C member 19): biochemical pActivity 5.2
- ALOX15 (arachidonate 15-lipoxygenase): biochemical pActivity 4.8
- MEN1 (menin 1): biochemical pActivity 4.4
- GMNN (geminin DNA replication inhibitor): biochemical pActivity 4.8
- THPO (thrombopoietin): biochemical pActivity 6.4
- SMN1 (survival of motor neuron 1, telomeric): biochemical pActivity 5.05
- HDAC6 (histone deacetylase 6): biochemical pActivity 5.74
- MAPK1 (mitogen-activated protein kinase 1): biochemical pActivity 5.45
- CHRM1 (cholinergic receptor muscarinic 1): biochemical pActivity 5.5
- TSHR (thyroid stimulating hormone receptor): biochemical pActivity 5.2
- MAPK3 (mitogen-activated protein kinase 3): biochemical pActivity 5.53
- PTGS1 (prostaglandin-endoperoxide synthase 1): biochemical pActivity 6.0
- ALDH1A1 (aldehyde dehydrogenase 1 family member A1): biochemical pActivity 4.58
- BLM (BLM RecQ like helicase): biochemical pActivity 4.2
- MAP2K1 (mitogen-activated protein kinase kinase 1): inhibitor; biochemical pActivity 5.7
- PKM (pyruvate kinase M1/2): biochemical pActivity 4.8
- NPC1 (NPC intracellular cholesterol transporter 1): biochemical pActivity 5.64

Compound: PD-98059
